# GOBP_ACID_SECRETION

Organism: Homo sapiens
Source: MSigDB 2026.2.Hs, GO biological process

acid secretion

Members (31):
CLDN2, BEST1, CHRM5, UGT1A3, DRD3, TNF, ABCB4, NMU, SLC22A16, NTSR1, NHERF1, SLC26A6, ACACB, SLC51A, TFF2, SLC51B, HRH2, DRD2, CES1, SCT, HIP1R, ABCB11, ABAT, MIR33A, GABBR1,
KCNQ1, GHRL, PTGER3, CASR, SLC26A7, PNOC

Exact source: GO:0046717
